Organism: Caenorhabditis elegans
Source: UniBind robust binding sites (part 1 of 2)
Method: ChIP-seq peaks with a well-placed motif match, within 500 bases of a transcription start site

Genes with a site, most supported first (5853):
imb-3 wwp-1 Y65B4BR.10 F56A6.6 F56A6.7 vps-4 Y48G8AL.19 Y71G12B.31 Y71G12B.41 ubc-3 chaf-2 Y71G12B.30 egl-30 tag-96 Y39G10AR.11 did-2 F32B5.6 cpz-1 Y71F9AR.7 Y71F9AR.9 riok-1 linc-167 Y44E3A.1 K03E5.6 D1037.1
unc-108 azin-1 C50F2.4 unc-73 21ur-15385 suco-1 R12E2.13 tufm-2 exoc-7 erp-44.1 tom-1 F46F11.8 npp-7 unc-40 col-54 F33D11.t2 F33D11.15 F33D11.10 unc-94 rnf-1 ints-1 ari-1.1 ZK484.9 ZK484.10 oaz-1
ZK484.11 T09B4.t2 T09B4.19 K04F10.7 gld-2 K06A5.10 T10E9.2 pqn-21 rplp-2.1 asd-2 T21G5.7 T10B11.6 VF15C11L.1 VF15C11L.2 hpo-11 F21C3.t1 F21C3.7 21ur-12937 F13G3.10 T28F4.7 T28F4.4 dap-1 wdr-23 D2005.3 D2005.4
21ur-12756 T22C1.11 T22C1.17 C54G4.7 T28B8.1 F52B5.9 rfgp-1 mfap-1 mog-7 DY3.9 F55H12.7 linc-84 C31H5.4 hgo-1 sls-2.6 rsbp-1 nduf-7 F14B4.t1 mir-79 C12C8.6 F16A11.13 C17E4.10 C17E4.17 hsr-9 rps-19
K02A11.6 K02A11.9 nhr-49 epg-8 F10G8.10 aha-1 C25A1.15 F59C6.15 F59C6.19 ndk-1 cert-1 rplp-0 H36N01.2 spt-16 C35E7.9 C35E7.t1 F28D9.6 unc-75 C17D12.8 ced-1 Y47H9C.14 Y47H10A.4 dpsm-1 ciao-1 F22G12.4
F22G12.t1 M01E5.4 Y40B1A.5 Y87G2A.25 atg-4.1 scpr-1 gpap-1 maea-1 W09G3.8 mir-2218.1 F47G4.10 F47G4.13 catp-1 Y105E8B.14 exoc-8 Y105E8B.7 K05C4.7 dnj-12 mtx-1 kin-1 F33H2.3 gmeb-1 mir-8186.1 mir-8186.2 tre-5
C50D2.1 K01A2.5 T27A1.1 acdh-9 F28A10.13 fbxc-57 alh-6 fcho-1 C08F1.8 T11F1.10 Y25C1A.8 F19B10.1 fbxa-24 hmg-11 clec-140 eas-1 R05F9.9 pmt-1 ZK622.4 ZK622.t1 ZK622.8 prdx-2 F07F6.8 T25E4.t1 T25E4.3
cdc-14 vps-13D linc-27 F58F12.9 F58F12.12 F18C5.10 epg-5 egl-27 flcn-1 sup-39 mir-1831 21ur-14704 C15F1.14 lst-6 lst-5 pdl-1 C27H5.9 C27H5.10 aka-1 ubc-6 pde-4 B0495.12 T09A5.16 T09A5.21 ufd-2
K02C4.2 K02C4.8 sfxn-5 dab-1 gei-14 slc-25A32 zyg-9 pyr-1 cup-16 F35H8.t1 F35H8.10 cyp-13A2 bath-38 F52H3.11 nep-26 eif-2A cyn-4 copz-1 aars-1 rga-1 dnj-13 F54D5.18 F54D5.22 gfat-1 F07A11.9
ZK20.8 coa-7 trr-1 C47D12.2 F13D12.11 F43G6.8 vps-15 W03C9.t1 W03C9.11 W03C9.5 Y57A10A.37 Y57A10A.38 Y57A10A.39 F49C5.t3 F49C5.t4 F49C5.15 sup-6 F58G1.11 F58G1.12 F18A11.5 F18A11.12 E01G4.3 mir-4929 clec-146 tag-10
phdh-1 F08G2.10 F08G2.8 F08G2.11 cup-14 ndub-8 agl-1 pfs-2 nurf-1 mir-5595 cmtr-1 Y53F4B.47 Y53F4B.45 gst-27 Y53F4B.48 Y53F4B.58 attf-3 gei-4 Y55B1BL.1 Y55B1BL.2 T19C3.11 tag-266 snt-2 zip-2 K02F3.15
rab-18 kbp-4 Y82E9BR.3 Y82E9BR.27 Y82E9BR.30 F53A3.7 swsn-3 H05C05.1 C34C12.8 lias-1 C14B1.3 xbp-1 R10E4.1 F56F3.t1 atf-7 cct-5 F25F2.1 idhg-1 T23F11.7 T23F11.10 T04A8.17 nonu-1 C26E6.15 pcf-11 linc-2
F54D8.7 ced-6 daf-4 arf-1 him-10 polq-1 ubq-1 F25B5.3 F47D12.9 T26A5.10 C09E7.7 panl-2 mir-2213 F31E3.9 F31E3.10 sls-2.18 B0280.21 spot-1 B0361.11 F56C9.10 F08F8.10 hmg-4 T20B12.3 fum-1 H14A12.8
ZK688.7 C29E4.12 cit-1.1 C14B9.t2 C14B9.13 C14B9.11 D2007.1 atg-13 C50C3.15 fbxl-1 C02F5.15 C02F5.12 crn-7 F09G8.7 unc-116 C02D5.2 F22B7.1 21ur-13651 F54F2.13 mir-90 K01F9.7 ZK637.14 rpn-6.2 K04H4.12 spk-1
rheb-1 sod-4 C15H7.10 ZK632.4 ZK632.17 panl-3 ZK632.10 K11H3.t1 K11H3.t2 K11H3.9 K11H3.11 rgs-1 C05B5.13 nac-3 K08E5.10 M03C11.1 hat-1 cul-1 epg-6 hpr-9 lron-10 tasp-1 T28D6.11 tba-7 T28D6.10
T28D6.13 T28D6.15 crh-1 immp-1 wah-1 Y75B8A.18 Y75B8A.19 his-72 scav-3 gldi-8 epc-1 Y111B2A.12 Y111B2A.34 rsp-3 spin-4 rbm-7 F54F12.5 Y43F4A.t1 Y43F4A.6 cpf-2 mmad-1 hip-1 set-16 drr-2 rml-1
cyk-4 pdr-1 daf-1 F29C4.t1 F29C4.12 rcat-1 grl-26 K02D7.t1 K02D7.8 hum-8 pig-1 C05G6.t1 C18H7.16 F41A4.t1 F41A4.3 lem-4 Y55F3BR.11 Y55F3AM.9 rbm-39 Y77E11A.7 npp-20 txt-4 K03H6.t1 K03H6.9 K03H6.10
npp-8 nhr-122 K08D12.3 cmk-1 cpsf-1 Y54G2A.52 Y54G2A.t5 Y54G2A.t3 Y54G2A.45 Y54G2A.70 slmp-1 F42A6.6 hrpa-1 M57.t1 Y37E11C.3 ltah-1.2 ell-1 M01H9.2 M01H9.3 F41H10.4 hda-6 21ur-11261 21ur-2239 21ur-14129 21ur-8200
fkh-7 21ur-3187 21ur-8481 T19E7.26 T19E7.27 B0350.t1 21ur-5229 B0350.73 B0350.68 B0350.82 Y73B6BL.282 Y73B6BL.284 paqr-1 hil-7 C01B10.45 C01B10.48 lin-45 Y73B6A.15 21ur-10091 21ur-15238 cogc-2 skr-16 rps-8 F42C5.14 F42C5.16
vdac-1 nol-10 cec-5 imp-3 cbpl-1 xpo-3 C49H3.3 C49H3.14 C26B2.12 serp-1.2 H09I01.2 H09I01.4 pdtf-1 T26A8.4 Y59H11AR.4 snrp-3 F21D5.7 21ur-11902 pdzd-8 znf-706 C01F6.15 F38E11.9 F38E11.10 F38E11.24 21ur-14817
nhr-34 21ur-15257 ttr-54 gta-1 sir-2.1 svct-1 allo-1 hars-1 T11G6.2 lgg-2 Y69E1A.15 M7.15 F12F6.11 F58B3.6 T12A7.6 T12A7.12 par-5 M117.3 M117.11 M117.12 tag-30 unc-22 ZK617.11 ZK617.23 ZK617.26
T12G3.2 T12G3.9 lex-1 eri-12 F35G2.20 F08G5.13 F08G5.14 K08E7.t1 K08E7.11 K08E7.12 K08E7.13 21ur-10402 lsm-3 Y62E10A.13 gcl-1 dcap-2 rpl-18 iscu-1 B0513.4 Y37A1B.330 Y37A1B.331 Y37A1B.332 Y37A1B.336 Y37A1B.337 21ur-7683
21ur-14207 21ur-11395 21ur-4094 21ur-3468 21ur-8862 21ur-15504 21ur-6987 Y57G11C.1146 Y41E3.8 hrpu-1 Y41E3.459 Y73F8A.5 21ur-1254 21ur-13484 21ur-14477 21ur-12294 21ur-13683 21ur-6939 21ur-5770 21ur-4203 21ur-4901 21ur-10970 21ur-9230 Y73F8A.1160 Y73F8A.1162
21ur-944 21ur-15210 21ur-8889 21ur-10547 21ur-14492 21ur-4510 21ur-4223 21ur-5765 21ur-11299 21ur-11922 21ur-1888 21ur-11671 21ur-5 gln-3 21ur-2369 21ur-1041 21ur-4071 21ur-5044 21ur-13698 21ur-15490 21ur-9604 21ur-9427 spig-12 Y7A9D.t3 21ur-3939
21ur-5331 21ur-9329 21ur-15176 Y7A9D.66 Y65A5A.t4 Y51H4A.939 tsr-2 rom-4 snr-1 snx-13 atg-9 nhr-90 nhr-180 srh-2 fmo-5 C39F7.5 C39F7.7 nhr-133 nhr-56 nhr-182 nhr-59 W08A12.2 Y45G5AM.9 sut-2 taf-10
abhd-5.2 mlk-1 F25B4.7 F26F12.3 aps-1 rpt-2 F29G9.10 cpi-2 W06H8.16 dmd-7 K08B12.6 K08B12.8 F13H6.15 F13H6.19 W01A11.7 T10H9.8 F10D2.13 F10D2.15 F09G2.2 F09G2.14 clic-1 xpo-1 uvs-1 ZK742.8 txt-5
snap-1 D1014.4 F20D6.10 ZC190.11 gck-1 F21C10.10 F21C10.17 F07C3.14 tos-1 his-37 ztf-7 F46B6.15 rmd-2 lea-1 K08H10.15 K08H10.16 cash-1 pap-1 F17C11.4 anr-43 mboa-2 pqn-70 F38B7.12 F38B7.3 F38B7.17
F46F3.14 F46F3.18 W05E10.18 D2023.12 R13H4.13 adh-1 snr-4 C52E4.8 C52E4.14 lhpp-1 C13C4.11 C13C4.12 dpy-30 ZK863.11 W04D2.4 rbm-25 F45D3.4 psme-4 istr-1 ZC443.4 F15B9.t1 F15B9.14 C50B6.9 frm-10 ppcd-1
F25H9.7 C56A3.4 C56A3.5 sde-2 H37A05.6 F53C11.5 twk-32 aip-1 ddx-17 F47B8.3 nxf-1 C15H11.11 ret-1 W06A7.8 T23F1.t1 T23F1.t2 T23F1.8 T23F1.9 F28F8.t3 F28F8.12 linc-108 T06C12.16 T20B3.1 R10E8.6 Y39B6A.t9
Y39B6A.70 Y43F8B.2 Y43F8C.3 K02E2.6 K02E2.11 F26F2.7 ipla-3 sbt-1 egl-17 F38G1.t2 F28C10.3 rund-1 ZC13.11 tbc-11 pifk-1B rncs-1 zfp-3 tts-1 F09E10.10 F09E10.14 K06A9.2 peb-1 T14F9.16 T14F9.20 T14F9.t1
T14F9.13 aakg-4 T01B6.8 T01B6.9 hid-1 F52H2.t1 F52H2.11 F52H2.14 C14A11.2 C14A11.5 F53B3.8 ztf-13 K10B3.5 21ur-15024 F40F4.7 rgs-7 sax-1 R11G1.2 pmpl-1 F47B7.11 C16B8.t1 C16B8.t2 C16B8.t3 C16B8.8 hrg-1
W01H2.8 dpy-23 R160.8 tmyb-1 nhr-35 21ur-11723 pqn-65 aqp-8 R08E3.6 act-4 M03F4.12 M03F4.13 ags-3 C25F6.10 C25F6.12 C25F6.14 C25F6.15 argn-1 W01C8.5 W01C8.13 sft-4 T07H6.t1 fah-1 sgca-1 epg-7
K08A8.4 K08A8.8 ZK154.6 ZK154.8 C14F5.10 C14F5.11 21ur-13424 his-71 C34D10.1 K07E3.4 F22F1.t4 F22F1.t5 F22F1.t6 M60.4 R04E5.9 C48C5.t1 C48C5.t3 C48C5.6 ajm-1 H08J11.t3 C35B8.3 oga-1 F34H10.6 F34H10.8 ipla-2
F19C6.8 W07E11.1 W07E11.7 rme-4 F57C7.7 F57C7.8 F57C7.14 C03A3.7 C03A3.t1 C03A3.8 gst-42 D1053.2 F57G12.13 R01H5.t1 R01H5.2 C52G5.2 C52G5.t1 T14G8.5 F17H10.1 F17H10.2 F09A5.3 linc-43 mir-54 mir-55 F09A5.11
F09A5.15 R04D3.t2 C49F8.10 C49F8.11 C29F7.3 cdk-4 F18H3.1 pab-2 F54B11.5 alg-1 F48F7.5 C33G3.t2 C33G3.12 F16B12.4 eor-2 sucl-1 F42D1.7 F42D1.13 atf-4 T04C10.11 mbk-1 F45B8.9 flwr-1 tbc-1 F20D1.13
F20D1.15 rbg-1 C18B12.4 C18B12.9 C18B12.14 piki-1 Y15E3A.5 suox-1 C02C6.7 nipi-3 ndrr-2 T01B4.t1 T01B4.7 eat-17 F59C12.t2 F59C12.7 T01C8.9 aakg-2 C30E1.9 F35B3.7 cnp-3 C36E6.2 nhr-1 H18N23.2 T23E7.6
atm-1 F56C11.3 W04C9.2 W04C9.6 Y65B4A.8 Y34D9A.8 Y48G8AL.13 Y71G12B.37 pcyt-2.1 Y37E3.20 Y37E3.29 Y71F9AL.21 cogc-3 Y71F9AM.7 nobh-1 met-1 scpl-3 eif-3.H C41D11.3 C10H11.11 C30F8.6 kin-32 rpl-19 21ur-12380 21ur-13310
F46F11.12 obr-4 T09B4.3 T09B4.13 dad-1 tre-1 F57B10.17 unc-37 F08B6.6 cye-1 C37A2.8 dcp-66 D2030.2 F55D12.1 slc-25A42 rbpl-1 pabp-2 vps-72 aqp-9 K07A1.t1 K07A1.19 K02A11.8 F26E4.7 F26E4.17 cox-5B
wts-1 T20F10.2 F25H2.15 T26E3.4 smu-1 T04D3.5 T04D3.t2 rhgf-3 bath-40 F31C3.6 fbxc-41 lido-15 F41C3.1 aagr-2 ZK546.20 dsh-2 C34F11.10 C34F11.11 sahd-1 K05F1.6 F10C1.t1 F10C1.16 linc-44 egl-44 B0034.1
C30B5.2 rbmx-2 mpz-3 F18C5.t1 F18C5.13 rpy-1 T14B4.19 C04A2.16 asm-1 pcrg-1 mrpr-1 C30G12.9 B0228.1 B0228.6 chst-1 C41C4.9 C41C4.11 C41C4.15 iff-2 F37B12.12 chmp-7 jun-1 T24H10.11 W07A12.4 21ur-14218
stip-1 B0334.12 rpn-12 rad-23 alh-8 nspe-8 gst-20 W03H9.2 C38C6.t1 C38C6.9 mxl-2 ubc-20 Y22D7AL.10 cosa-1 R148.3 gsr-1 madf-8 dcn-1 R07E5.16 ifet-1 rps-3A F56F3.10 F56F3.11 F25F2.6 T23F11.8
T23F11.9 F26F4.14 wip-1 C45G9.2 C45G9.11 tbx-2 K10D2.5 C28H8.2 tdo-2 rps-3 sna-3 C18F10.7 rpn-13 psd-1 ZK783.t1 ZK783.8 21ur-12815 hadb-1 mtss-1 pir-2 F55H2.5 unc-16 ZK1098.13 F40F12.9 rsa-2
W09D6.t1 W09D6.t2 W09D6.10 sls-2.14 Y47D3A.14 aakb-2 obr-1 Y41C4A.24 C18D11.3 cdk-5 kel-3 cox-6C grld-1 F29C4.9 K11H12.8 K11H12.t1 nhr-87 pbs-1 F55A8.4 elt-6 Y54G2A.t4 eel-1 soc-2 21ur-10155 21ur-8986
21ur-7186 21ur-7239 21ur-987 21ur-14959 21ur-8307 sup-36 21ur-12264 hecd-1 rtw-6 Y40C5A.16 Y40C5A.17 mvb-12 spr-2 C27B7.6 cfim-2 D1046.t1 D1046.6 D1046.11 daf-15 21ur-8796 cka-1 C02F4.9 enpl-1 imp-2 F40F11.3
F40F11.6 Y24F12A.1 ragc-1 nhr-43 C29E6.10 C29E6.12 ZK822.9 ZK829.13 21ur-14986 21ur-3019 21ur-12198 21ur-11713 21ur-3741 21ur-3359 21ur-6081 21ur-11572 21ur-4914 21ur-5224 21ur-7809 21ur-6973 eelo-2 F11E6.11 Y50D4C.5 Y75B7AL.6 Y75B7AL.8
dhs-13 Y32G9A.2 Y32G9A.13 lbp-9 nhr-134 Y45G12B.2 lhgd-1 mir-253 F44E7.5 F44E7.13 F44E7.15 C10F3.15 dlst-1 W02F12.11 nhr-135 F40A3.6 Y97E10AR.6 lmd-3 tag-196 smk-1 kvs-3 F44A2.t1 F44A2.10 F22E12.9 F22E12.10
F22E12.12 erfa-3 K10D6.20 T03F7.10 T03F7.15 ccch-1 F38B7.15 F38B7.16 gcy-33 F57F5.t1 F57F5.7 F56H9.2 K03H4.3 K03H4.4 slrp-1 C06B3.7 nhr-50 Y116F11B.6 linc-81 B0250.18 dve-1 snx-1 rpl-11.2 AH9.7 linc-78
T03G6.t1 F53B3.5 mai-1 K03C7.11 C16B8.9 R02E12.10 R02E12.11 C46C11.5 E03E2.t1 klp-13 F14B8.10 K08A8.20 K08A8.21 K08A8.28 C17H11.2 K02A6.3 M60.12 F41D9.t3 F16F9.19 dhhc-14 M02D8.3 unc-58 T06H11.t2 T06H11.t3 T06H11.14
T06H11.17 T06H11.18 erd-2.1 F44A6.5 C32A9.6 trpp-9 linc-33 cab-1 C23H4.10 C23H4.11 ivns-1 R09A8.6 F17H10.t1 F17H10.8 C29F7.t2 rte-5 F02D10.t2 F02D10.11 R01E6.19 idhb-1 F54E4.11 F54E4.14 epn-1 T04C10.8 T04C10.9
pkhm-2 F59D12.5 ZK678.t2 ZK678.t5 F59C12.t3 F59C12.9 F59C12.11 F41G4.10 F41G4.11 C30E1.t1 slc-17.1 Y74C9A.6 nlp-40 Y48G1C.12 rpl-7 F53G12.15 F53G12.16 taf-4 Y65B4BL.3 acs-13 grl-16 vps-20 Y18H1A.t1 T06A4.1 zfh-2
Y95B8A.6 shc-1 Y34D9A.3 glrx-10 Y48G8AR.8 Y92H12BR.2 Y92H12BR.3 acs-16 dyb-1 Y92H12A.t1 Y92H12A.8 cpx-1 Y71G12B.13 pghm-1 emr-1 tub-2 Y71G12A.5 ttc-5 rpb-10 phb-1 rpl-27A Y37E3.21 Y37E3.27 afd-1 cdk-7
icp-1 Y39G10AR.9 eif-2gamma mcm-4 Y39G10AR.32 zeel-1 dot-1.1 eif-3.I abtm-1 Y23H5B.10 Y23H5B.13 21ur-15102 K07A3.4 K07A3.5 cars-1 F40E3.5 F32B5.17 F32B5.7 F32B5.13 F32B5.14 F32B5.15 Y71F9B.9 sop-3 W03D8.8 W10C8.8
W10C8.12 W10C8.9 W10C8.13 W10C8.16 Y71F9AL.10 rpl-10a Y71F9AL.9 Y71F9AL.19 Y71F9AL.20 Y71F9AL.8 Y71F9AL.7 trap-1 dnj-28 Y54E10BR.2 rpb-7 arx-7 nhr-64 C45E1.6 C45E1.9 nssp-2 vbh-1 mrpl-17 Y54E10A.25 Y54E10A.26 Y54E10A.27
Y54E10A.29 zip-4 pqn-72 ace-2 Y44E3A.7 edc-4 cdk-2 sep-1 nefr-1 spg-7 Y47G6A.5 Y47G6A.22 jmjc-1 T28F2.t1 smp-2 rab-8 inx-12 ric-19 pmlr-1 unc-11 npp-11 guk-1 pgk-1 T20F5.4 T21E3.2
F55C7.2 unc-89 gclm-1 sls-2.4 R12E2.18 kel-20 snrp-40.2 melo-2 ZK973.24 ZK973.23 ZK973.15 pdp-1 ZK973.8 lpd-5 cec-10 T01A4.6 rnf-145 D1007.15 Y119C1B.10 rpl-24 rps-10 D1007.20 21ur-11631 D1007.22 nrd-1
eaf-1 lmd-2 Y119C1A.1 ugt-26 C10H11.14 M04F3.4 rpl-41.2 zig-7 pgal-1 F21F3.6 dip-2 enu-3.3 dyf-1 lfe-2 vha-16 chp-1 Y110A7A.23 pas-3 use-1 pfkb-1.1 C32E12.4 erm-1 hpo-32 F48C1.3 F48C1.11
F55A12.5 F55A12.16 tent-5 21ur-14736 21ur-11585 F27C1.13 C09D4.1 ostd-1 F55F8.3 lin-35 vps-51 C32F10.4 C32F10.8 C32F10.9 stam-1 ari-1.2 haf-9 T27A3.9 T27A3.12 F56F4.t2 F56F4.11 anr-5 T05E7.1 rbm-5 rps-17
cebp-2 C48E7.1 C48E7.12 R10A10.1 snt-4 mdt-18 uri-1 nuo-2 spg-20 ipgm-1 F48A9.6 mctp-1 nekl-2 W02D3.4 lbp-5 F08B6.1 calu-2 K02F2.5 K02F2.8 K02F2.11 C48B6.13 T10B11.5 idhg-2 ctg-1 W01A8.8
plin-1 mstr-1 prpf-4 ekl-1 K10D3.6 K10D3.9 unc-14 nhr-23 dhp-1 ttx-7 mrpl-13 linc-149 glb-18 sue-1 asic-2 T28F4.8 C26C6.12 C26C6.13 capg-1 F27D4.4 F27D4.7 F27D4.11 nsf-1 taf-5 F30F8.5
T22C1.1 ctf-8 T22C1.5 jph-1 T22C1.15 mir-8209 rbg-2 T22C1.12 eif-2beta T28B8.11 T02E1.9 ZK265.11 ZK265.10 kin-10 npp-2 abts-1 F52B5.10 mys-4 tbcd-1 ser-5 F16D3.8 T19A6.1 sin-3 F10D11.6 sec-12
ran-4 F39H2.3 pbs-7 F39H11.1 tin-13 lmn-1 cids-2 snpc-4 spd-2 F32H2.10 F32H2.13 sls-2.7 W06D4.3 T06D10.5 mel-26 ZK858.6 eef-2 clsp-1 F25H5.9 F14B4.t2 F14B4.4 mir-2 F16A11.5 ppfr-1 C17E4.16
F46A9.10 skr-1 stn-1 F30A10.16 klp-16 smn-1 mir-4932 tspo-1 irx-1 C36F7.10 cel-1 npp-14 ikb-1 rpl-14 C04F12.16 ocrl-1 eat-16 C16C2.7 C16C2.8 F26E4.4 cox-7C nhr-62 ensa-1 K10C3.4 T23H4.t1
mekk-3 Y106G6A.8 Y106G6A.6 Y106G6A.7 sqv-5 T24D1.7 eif-3.C sys-1 his-67 his-68 rae-1 ercc-1 ncs-2 F10G8.11 B0379.1 B0379.9 B0379.6 rbm-12 Y106G6D.5 C25A1.17 dao-5 lid-1 mrpl-34 ced-12 rps-7
F25D7.7 F25D7.10 F25D7.6 Y106G6H.1 madf-10 mus-101 F59C6.16 clc-15 clc-14 T22A3.t1 T22A3.11 pash-1 sut-6 eif-3.E B0511.2 B0511.12 B0205.9 B0205.13 rpn-10 kin-3 mrpl-9 B0205.16 daf-16 H36N01.1 H36N01.4
R13H8.4 R13H8.5 R13H8.3 Y37F4.1 Y37F4.15 Y37F4.7 Y37F4.11 Y37F4.12 Y37F4.6 F49D11.t1 F49D11.t2 F49D11.12 F49D11.13 Y52B11A.16 Y52B11A.17 Y52B11A.20 anr-46 dxbp-1 Y52B11A.10 Y52B11A.19 rsr-1 sri-5 ztf-6 Y53H1B.2 cdk-9
hxk-2 F32B4.8 phm-2 F15D3.t1 spe-9 C17D12.t2 W04G5.9 pgrn-1 T02G6.t1 T02G6.12 ubc-12 rbm-3.2 rte-2 Y53C10A.18 F58D5.12 ksr-2 F58D5.2 F58D5.t1 rrf-2 M01G12.9 M01G12.8 F41D3.16 K11D2.1 asah-1 atp-1
mcrs-1 21ur-12279 pfd-3 T06G6.13 T06G6.14 T06G6.15 vps-25 tba-2 gale-1 pals-2 F22G12.8 sls-2.9 M01E5.t1 M01E5.8 gcy-35 T04D3.t1 snr-2 W08E3.4 C01A2.1 W05H12.4 fbxb-66 rpr-1 ints-8 Y48G10A.9 ndx-8
Y87G2A.2 gpi-1 W09C5.1 linc-1 cox-4 W09C5.9 ints-4 ndx-4 Y71A12B.18 hmg-6 F47G4.9 gpdh-1 fbxb-100 tfg-1 tdpt-1 fipr-22 C37A5.3 C49A1.17 F49B2.8 Y105E8A.13 lev-11 hprt-1 ttm-5 Y54E5A.5 dus-2
gid-1 K05C4.2 rps-26 tmem-107 F39B2.14 gpr-158 sur-2 uev-1 aex-5 gldr-2 cyn-5 zipt-1 psf-2 rrn-2.1 rrn-3.1 enee-1 F23F1.4 sptl-1 C23H3.9 sftb-6 luc-7L3 T25D3.4 T25D3.7 mrpl-28 etr-1
T25D3.5 B0432.10 far-7 C24H12.4 dnsn-1 W04H10.6 T07D3.9 fbxc-36 C32B5.15 lin-42 F47F6.13 F47F6.15 F56D12.10 F54D12.16 duxl-1 C52E2.4 C52E2.5 F07E5.5 gba-1 gba-2 Y59C2A.2 Y59C2A.3 F54A3.10 K09F6.13 F43C11.7
F42G2.5 F42G2.7 F42G2.9 F42G2.10 pqn-42 gbas-1 K02F6.11 usp-39 sri-39 F33H12.7 Y47G7B.2 F29A7.6 fbxb-107 nhr-119 K12H6.12 K12H6.14 K12H6.15 K12H6.6 nhr-88 lido-7 B0454.14 B0454.19 B0454.20 B0454.22 B0454.25
lido-13 Y25C1A.t1 Y25C1A.t2 F02E11.7 btb-16 F39E9.10 Y49F6C.8 C16C8.t1 C16C8.t2 C16C8.24 W10G11.1 W10G11.t1 W10G11.t2 F19B10.13 F53C3.1 rpn-11 R11F4.1 R03H10.1 mth-2 ntl-2.1 mlt-7 bpnt-1 nhr-109 twk-2 camt-1
F35D11.4 F10G7.5 rpn-5 scc-1 tsn-1 F10G7.9 F41C3.8 F10G7.10 F26G1.2 F26G1.14 fbxb-88 dnj-9 F11G11.15 R05F9.14 btbd-10 rnh-1.0 F33G12.t1 ify-1 rpl-22 txt-9 C04G6.12 nas-29 F58A6.12 C27D6.14 C34F11.8
ptr-6 vhp-1 ndx-6 EEED8.2 mrps-16 F12A10.1 sls-2.2 C17C3.23 C17C3.1 zyg-1 sam-4 F59E12.14 F59E12.17 C25H3.10 C18A3.12 C18A3.14 tiar-1 lelo-4 F10C1.t2 F10C1.17 F10C1.18 K05F1.12 F59G1.13 cgt-3 21ur-12205
F59G1.14 F28B12.1 casy-1 B0034.15 B0034.8 B0034.16 ZK84.14 ran-5 R12C12.6 R12C12.13 C29H12.2 F40H3.12 F40H3.15 F40H3.14 fkh-8 phb-2 upb-1 set-4 C32D5.11 K10B2.4 K03H9.8 K03H9.14 atg-16.2 rsp-5 snr-3
T28D9.1 T28D9.11 T28D9.13 utp-20 C56C10.14 C56C10.15 linc-138 C18H9.5 dpy-10 T14B4.14 ssup-72 F31E8.12 C04A2.10 C04A2.12 C04A2.13 tbc-6 C04A2.t1 C04A2.11 C44B7.t1 C44B7.15 cyn-10 B0252.1 ceh-38 malt-1 znf-598
kat-1 T02G5.7 F10E7.11 fust-1 C27H5.2 E04F6.8 F32A5.4 aqp-1 C30G12.10 linc-107 cul-4 F21D12.3 nhr-21 spi-1 ZK1290.5 ZK1290.22 ZK1290.14 R07G3.10 R153.5 alfa-1 lir-2 cdk-11.1 moa-2 B0495.9 cpna-5
B0495.13 B0495.18 B0495.21 B0228.t1 B0228.7 mthf-1 T05A6.11 cki-2 lin-5 T01H3.3 T01H3.6 T01H3.7 best-23 ZK675.6 ZK669.9 C08B11.11 C08B11.13 K02C4.5 pch-2 hel-1 M195.5 M195.6 F22B5.11 F22B5.12 fars-3
gbh-2 W01C9.6 F54C9.3 col-38 rpl-5 F54C9.15 F54C9.16 F54C9.17 F54C9.9 rabi-1 hgap-2 sphk-1 T01B7.5 pah-1 F07H5.3 F07H5.5 oac-46 enol-1 T21B10.3 T21B10.8 sec-62 ndub-3 F37B12.7 F37B12.8 T24H10.1
dnj-23 21ur-13301 dpl-1 gst-13 T26C5.3 aqp-2 wdfy-2 csa-1 sdhb-1 cup-15 gss-1 chch-3 M176.15 T19H5.4 F35H8.2 zfp-2 tag-124 E02H1.1 sqv-8 ZK1307.2 ZK1307.1 Y53C12A.t1 Y53C12A.12 wee-1.3 21ur-12807
mab-3 nos-3 Y53C12B.1 Y53C12B.7 shk-1 ZK1321.5 cyp-13A5 cyp-13A8 C08H9.16 aakg-5 lec-2 mtcu-2 C18D1.20 pas-7 puf-12 ZK945.12 ZK945.13 daf-19 gsox-1 arv-1 tts-2 nrde-2 anr-52 clpp-1 ZK970.t1
gpd-1 ZK673.1 ZK673.11 myrf-1 F59B10.7 F59B10.4 mab-10 R166.7 mnk-1 R166.11 gbh-1 mix-1 R06F6.12 M106.6 mir-2216 cap-2 gmps-1 F44F4.3 21ur-13748 let-858 cey-1 C09H10.5 lsm-1 rps-9 arrd-6
K07C10.t1 K07C10.5 F37H8.6 cchl-1 C47G2.4 C47G2.6 saps-1 rsf-1 B0491.t1 B0491.t2 B0491.11 pigm-1 B0491.6 C33B4.2 C33B4.9 C33B4.4 C05D12.2 rsp-1 rsp-2 cisd-1 metl-1 ngat-1 mir-35 mir-36 mir-37
Y62F5A.14 Y62F5A.16 F54D5.7 F54D5.19 F54D5.24 pcs-1 din-1 F07A11.10 F07A11.15 ZK20.10 21ur-14663 ghi-1 kel-1 tars-1 ldh-1 F44E5.14 dna-2 patr-1 npp-3 top-2 ZK930.15 Y17G7A.4 Y17G7B.12 Y17G7B.24 Y17G7B.8
Y57A10A.14 pqn-87 rsr-2 sop-2 C44C11.6 C44C11.t2 ras-1 tag-281 mir-77 srh-70 T21B4.20 F49C5.14 F49C5.t2 lips-15 rgs-4 Y38E10A.24 Y38E10A.t1 Y38E10A.31 Y46G5A.15 acl-7 Y46G5A.36 ptr-18 cyd-1 hphd-1 F42G4.9
zyx-1 F42G4.6 mltn-1 F32A11.9 moe-3 mecr-1 W09H1.7 lec-1 btf-1 drr-1 F54F11.6 csc-1 fbxc-23 gst-14 C31C9.7 Y54G9A.15 Y54G9A.16 R06B9.5 C01B9.6 W02B8.11 W02B8.12 citk-1 sre-48 F01D5.8 K09E4.4
cacn-1 bop-1 acr-20 C13B4.t1 C13B4.5 C01G12.12 arl-3 pugs-2 F19H8.7 F19H8.t1 F19H8.6 tbc-20 osta-3 rpl-37.1 R05H10.1 gst-28 Y46E12BL.2 Y46E12BL.9 H10E21.1 F40G9.6 linc-90 pll-1 K10F12.8 K10F12.9 unc-45
Y55B1AR.2 T19C3.4 fem-2 tag-267 W02B3.3 ppm-1.G dagl-2 K02F3.2 fbxa-55 fbxa-59 fbxa-60 clec-150 R06B10.8 smr-1 Y119D3B.12 mrpl-45 Y119D3B.23 pes-4 fbxa-21 fbxa-63 pals-20 pals-19 Y82E9BR.t1 Y22D7AL.t3 Y22D7AL.t4
Y22D7AL.17 Y22D7AR.6 pvf-1 pqn-41 B0524.6 frl-1 gcn-1 mir-229 Y54F10BM.22 fbxa-219 ppm-1.D Y54F10BM.13 cic-1 nhr-121 rbc-2 ndua-8 Y54F10AM.15 apb-1 acbp-8 slc-30A9 Y71H2AM.12 pho-9 21ur-15373 cox-6B Y71H2AM.20
H06I04.11 H06I04.12 H06I04.13 nipa-1 mec-12 Y53G8AR.10 F45H7.8 F45H7.14 F45H7.11 F45H7.13 elmd-1 hecw-1 C56G7.t1 C56G7.4 npp-9 F59A2.5 rsu-1 C34C12.9 M01F1.4 mrpl-35 pitp-1 C54C6.8 mrps-31 rilp-1 C32A3.5
pdi-1 T24A11.6 T24A11.9 T24A11.10 T24A11.11 acy-3 T24A11.7 T24A11.8 R13G10.5 C36A4.12 acs-19 rpl-3 pat-3 F37A8.7 R10E9.3 tif-1A C36E8.11 C36E8.10 T02C12.6 T02C12.7 E03A3.10 E03A3.11 C03C10.11 C03C10.12 C16C10.4
rnf-121 sftb-1 B0285.14 B0285.17 srpr-1.2 snfc-5 R07E5.17 C28A5.7 C28A5.9 ceh-43 C28A5.t2 C28A5.12 M88.10 mab-21 sel-2 F10F2.12 dbd-10 cdka-1 tag-243 nifk-1 emb-5 F17C8.3 rpsa-1 rbg-3 B0393.12
fbxl-2 pal-1 ced-4 rpb-8 C27F2.9 srpr-2.2 R144.16 txbp-3 alh-1 dpy-17 gars-1 srpr-2.1 ZC395.5 ZC395.12 dhs-9 paqr-2 W03A5.2 Y32H12A.8 dnj-24 skpt-1 R02F2.1 F09F7.5 F09F7.6 C05D2.15 C05D2.16
C05D2.17 madf-11 C05D2.14 C05D2.12 C05D2.13 rps-12 ska-3 F54E7.10 arle-14 abi-1 rgs-5 rpl-23 B0244.t1 B0244.t3 B0244.13 cutl-23 B0244.t2 Y37B11A.5 ddx-23 F01F1.3 F01F1.11 aldo-2 dpff-1 nop-1 nono-1
frm-2 nmt-1 wht-7 abcf-3 F42A10.5 21ur-14724 C56G2.18 rps-13 nfx-1 C16A3.15 C16A3.6 nas-4 txdc-9 mrps-17 mel-32 F23F12.13 mdh-2 F20H11.4 cmtr-2 rbf-1 isw-1 F28F5.6 F28F5.11 F28F5.9 F28F5.14
srv-1 K04C2.t3 K04C2.10 T07E3.4 T07E3.3 inf-1 21ur-13014 let-711 rpn-6.1 F57B9.1 eef-1A.1 rfc-4 mir-5549 C06E8.5 lgc-38 rfl-1 F11H8.6 F11H8.t1 ZK418.5 sls-2.16 B0280.22 K04G7.1 syf-2 epg-4 rpl-6
R151.14 ndus-8 gsp-2 kap-1 mml-1 T20B12.12 alh-12 C07H6.18 lin-39 mir-231 linc-57 ttr-32 R13A5.7 lpd-7 rpl-9 R13A5.16 T04A6.1 ncl-1 ZK112.4 ZK686.2 kcmf-1 cuc-1 fahd-1 ZK688.5 aco-2
eef-1B.1 F54H12.9 lin-36 F44B9.11 plk-1 C14B9.15 rpl-21 C14B9.10 phka-1 mrpl-18 F10E9.13 F10E9.15 F10E9.11 F10E9.12 ZC262.2 mrps-18A rfp-1 R05D3.8 ZK1236.12 fip-1 F22B7.t1 F22B7.16 fli-1 B0303.7 vps-33.1
pdhk-2 aak-1 lin-9 ZK643.9 eif-3.D R08D7.4 nac-2 cya-1 cls-3 rnr-1 saeg-2 clip-1 K01B6.9 C40H1.7 cepr-104.1 gpr-2 rgr-1 baf-1 clu-1 prp-40 ZK1098.2 rpac-19 ubc-7 C07A9.14 sqv-3
vha-1 K11H3.3 K11H3.10 K11H3.13 gpdh-2 cyld-1 F40F12.11 cbp-3 dec-7 K03H1.18 K03H1.19 C05B5.12 R10E12.8 glam-1 ekl-6 spop-1 ZK1128.10 chc-1 rde-4 cox-14 div-1 rip-1 cnk-1 unc-69 ostf-4
nex-2 mev-1 jmjd-4 C38H2.4 ymel-1 H04D03.5 atx-2 sip-1 sly-1 F43D9.8 T21C12.11 acdh-11 Y39A1A.t1 Y39A1A.29 swt-4 Y39A1A.10 cnt-2 Y39A1A.21 Y39A1A.22 tat-3 smap-1 rib-2 tbb-1 dkc-1 K01G5.11
K01G5.12 cey-4 vps-50 unc-119 M142.5 gda-1 sls-2.15 sup-35 Y48A6C.4 Y47D3A.1 pola-1 Y47D3A.35 smc-3 mib-1 gly-9 T28D6.5 T28D6.t1 T28D6.t2 Y47D3B.18 bed-2 Y47D3B.24 Y66A7AL.7 Y66A7AL.8 Y66A7AL.9 fbxa-220
Y66D12A.t1 Y66D12A.28 Y66D12A.29 Y41C4A.17 elb-1 Y41C4A.11 Y41C4A.12 Y41C4A.25 mrt-2 Y56A3A.37 Y56A3A.38 ccf-1 trap-4 Y56A3A.31 Y56A3A.33 Y79H2A.13 sls-2.8 tim-1 Y75B8A.23 Y75B8A.49 zip-1 pph-4.1 Y75B8A.31 ani-1 Y111B2A.25
Y111B2A.32 Y111B2A.33 aakg-1 hut-1 Y111B2A.35 Y111B2A.36 Y37D8A.2 Y37D8A.25 Y37D8A.4 cec-7 cox-5A bckd-1A col-97 ZK1010.8 Y39E4B.10 ant-1.1 aldo-1 osm-7 act-5 aqp-11 cul-2 cyn-2 lit-1 dbn-1 T05C7.9
intk-1 R02D3.8 sma-10 T21D12.14 rps-24 ears-2 uncp-18 nog-1 T07A9.15 C18H7.7 C18H7.11 rpl-15 gst-40 Y55F3BR.6 Y55F3BR.t1 Y55F3BR.16 mak-2 atg-3 znf-782 W09G12.7 F38A1.8 C09E9.1 ddx-46 F53H1.4 F53H1.3
col-105 nhr-41 Y77E11A.18 nadk-1 hxk-3 col-107 Y41D4B.34 nhr-92 Y41D4B.25 Y41D4A.7 egl-4 F55A8.6 F55A8.3 R05C11.5 C54E4.12 C54E4.5 hrpu-2 21ur-15588 eri-5 Y38F2AR.14 Y38F2AR.12 Y69A2AR.18 ccdc-12 Y69A2AR.39 Y69A2AR.16
epg-9 vamp-7 Y69A2AR.t2 Y69A2AR.41 mdf-2 nduv-3 Y69A2AR.1 Y94H6A.3 Y94H6A.5 ubxn-2 Y54G2A.t2 nprt-1 Y54G2A.58 dib-1 Y54G2A.21 manf-1 Y54G2A.73 Y54G2A.67 mca-3 Y67D8C.15 Y67D8C.16 T23E1.6 mir-58.1 Y67D8A.6 pugs-9
W08E12.7 zip-11 vha-19 B0212.t1 B0212.7 madf-9 CC8.2 Y37E11AL.3 taf-6.2 nape-2 siah-1 M02B7.2 algn-14 bris-1 F28F9.3 clec-72 21ur-13241 pcn-1 nhr-78 srv-4 F15E6.3 W03B1.17 F55F10.1 21ur-14085 htz-1
wapl-1 R08C7.12 R08C7.11 R08C7.16 M01H9.4 M01H9.8 M01H9.9 gbb-2 sar-1 F28E10.8 F28E10.11 ubc-9 jmjd-1.2 F29B9.11 timm-17B.1 nhr-104 21ur-10967 21ur-10792 eif-1.A H06H21.8 21ur-15151 Y9C9A.111 C09B9.t1 21ur-4266 C09B9.80
ivd-1 C02B10.72 21ur-8507 21ur-13358 21ur-5852 21ur-10994 21ur-4409 lam-1 21ur-2798 21ur-10776 21ur-14801 W03F8.4 nbet-1 Y59E9AL.36 Y4C6B.3 21ur-13202 21ur-12610 21ur-6489 Y4C6B.t1 21ur-5279 Y4C6B.98 21ur-4186 21ur-12773 21ur-12200 21ur-10481
21ur-9063 Y4C6B.t2 21ur-8015 elo-6 F41H10.36 swsn-6 perm-3 ZK616.62 21ur-10398 fem-1 ari-2 21ur-6078 21ur-11543 linc-50 21ur-3446 21ur-14540 21ur-11244 21ur-8766 21ur-7508 21ur-10079 T19E7.6 21ur-11263 21ur-14860 21ur-2972 21ur-1890
21ur-10862 21ur-10289 21ur-8899 21ur-13379 21ur-8792 21ur-11773 21ur-9472 21ur-11799 21ur-14557 21ur-3828 21ur-11417 F44E8.43 F44E8.44 21ur-206 21ur-6898 lntl-1 21ur-4276 21ur-9408 21ur-2073 21ur-8830 21ur-9601 C06E7.2 21ur-9266 21ur-11622 sams-3
H04M03.3 21ur-198 21ur-9873 21ur-9021 21ur-8397 inx-7 rps-25 21ur-10426 21ur-97 21ur-3140 21ur-4913 21ur-14516 21ur-2403 21ur-6533 21ur-13399 B0350.78 21ur-4068 21ur-2480 21ur-4200 21ur-12881 21ur-9606 21ur-2322 21ur-14751 21ur-10204 21ur-7233
21ur-7138 21ur-5836 H16O14.77 21ur-7675 ugt-20 21ur-4109 21ur-11431 21ur-9826 21ur-7661 K08B4.7 21ur-12442 cpi-1 21ur-14443 21ur-6515 21ur-9673 lag-1 C11D2.3 21ur-11979 C11D2.4 21ur-4577 21ur-5425 21ur-11992 21ur-15186 21ur-11274 C49A9.10
hil-2 mir-8201 exos-2 21ur-9986 21ur-5970 21ur-7985 21ur-10058 Y73B6BL.273 Y73B6BL.t1 21ur-13268 Y73B6BL.283 21ur-526 21ur-984 ddi-1 21ur-6599 21ur-6496 C43G2.25 C43G2.26 C43G2.27 cest-5.1 C01B10.9 C01B10.46 21ur-11294 21ur-5798 C17H12.32
C17H12.35 C17H12.36 cest-4 C17H12.11 21ur-7761 21ur-12369 21ur-6689 21ur-11363 21ur-14926 C17H12.31 21ur-7541 21ur-13576 tre-2 T05A12.7 T05A12.3 T05A12.4 ruvb-2 trxr-1 ZC477.3 rde-8 cyn-12 grsp-3 C42D4.18 srlf-7 C42D4.17
gstk-2 C06E4.4 C06E4.6 C06E4.t1 C06E4.20 F42C5.9 F42C5.12 mob-3 T12B3.8 unc-82 B0496.12 B0496.19 F55G1.7 egas-4 R05G6.5 21ur-10338 pam-1 F45E4.6 mrpl-1 emc-6 mrps-24 tag-321 rsp-6 cdgs-1 ric-3
npp-27 czw-1 F20D12.12 arf-5 F57H12.10 C26B2.7 sax-7 Y42H9AR.1 sph-1 mir-4920 isp-1 islo-1 F42G8.16 pmk-2 nhr-66 sqv-1 aagr-1 21ur-14060 21ur-13958 linc-135 spp-8 mes-6 F42A9.18 cyp-33E3 lin-49

Transcription factor: hlh-30 (Helix-loop-helix protein 30)
